# NONHSAG039351

Organism: Homo sapiens
Source: miEAA, NPInter mature

microRNAs (2):
- hsa-miR-190a-5p
- hsa-miR-190b-5p
